# type II transforming growth factor beta receptor binding (GO:0005114)

Organism: Homo sapiens
Source: miEAA, GO Annotations indirect mature

microRNAs (262):
hsa-miR-1289, hsa-miR-1252-3p, hsa-miR-5693, hsa-miR-24-3p, hsa-miR-5090, hsa-miR-29b-3p, hsa-miR-4731-5p, hsa-miR-619-3p, hsa-miR-142-3p, hsa-miR-4646-5p, hsa-miR-23a-5p, hsa-miR-6795-3p, hsa-miR-4442, hsa-miR-136-3p, hsa-miR-153-3p, hsa-miR-3690, hsa-miR-181a-5p, hsa-miR-378a-3p, hsa-miR-371a-5p, hsa-miR-6739-5p, hsa-miR-3196, hsa-miR-548ae-3p, hsa-miR-4480, hsa-miR-378c, hsa-miR-658,
hsa-miR-510-3p, hsa-miR-5692a, hsa-miR-3122, hsa-miR-5698, hsa-miR-4643, hsa-miR-196a-5p, hsa-miR-101-3p, hsa-miR-1250-3p, hsa-miR-6742-3p, hsa-miR-6823-5p, hsa-miR-422a, hsa-miR-663a, hsa-miR-3614-5p, hsa-miR-7157-5p, hsa-miR-6500-3p, hsa-miR-511-5p, hsa-miR-378i, hsa-miR-3124-3p, hsa-miR-371b-5p, hsa-miR-4722-5p, hsa-miR-4508, hsa-miR-205-5p, hsa-miR-4723-3p, hsa-miR-373-5p, hsa-miR-6831-5p,
hsa-miR-6816-5p, hsa-miR-633, hsa-miR-744-3p, hsa-miR-513a-5p, hsa-miR-3652, hsa-miR-6769b-3p, hsa-let-7b-5p, hsa-miR-30d-3p, hsa-miR-1264, hsa-miR-6778-3p, hsa-miR-3649, hsa-miR-8058, hsa-miR-4279, hsa-miR-7157-3p, hsa-miR-484, hsa-miR-631, hsa-miR-8083, hsa-miR-4753-3p, hsa-miR-8063, hsa-miR-1207-5p, hsa-miR-342-5p, hsa-miR-137-3p, hsa-miR-5589-5p, hsa-miR-7110-3p, hsa-miR-497-5p,
hsa-miR-181c-5p, hsa-miR-5009-5p, hsa-miR-593-3p, hsa-miR-10a-5p, hsa-miR-744-5p, hsa-miR-29b-1-5p, hsa-miR-3183, hsa-miR-6733-5p, hsa-miR-4423-5p, hsa-miR-548am-3p, hsa-miR-324-3p, hsa-miR-3661, hsa-miR-106a-5p, hsa-miR-211-5p, hsa-let-7a-5p, hsa-miR-6888-3p, hsa-miR-8485, hsa-let-7d-5p, hsa-miR-30e-3p, hsa-miR-142-5p, hsa-miR-3178, hsa-miR-6740-3p, hsa-miR-500a-5p, hsa-miR-6881-3p, hsa-miR-6783-3p,
hsa-miR-1238-3p, hsa-miR-4668-5p, hsa-miR-4446-5p, hsa-miR-25-5p, hsa-miR-670-3p, hsa-miR-98-5p, hsa-miR-4298, hsa-miR-548j-3p, hsa-miR-335-5p, hsa-miR-5689, hsa-miR-548x-3p, hsa-miR-3941, hsa-miR-548ah-3p, hsa-miR-3184-3p, hsa-miR-375-3p, hsa-miR-185-5p, hsa-miR-6780a-3p, hsa-miR-504-3p, hsa-miR-30a-3p, hsa-miR-541-5p, hsa-miR-122-5p, hsa-miR-6817-3p, hsa-miR-378b, hsa-miR-6838-5p, hsa-miR-378e,
hsa-miR-6737-3p, hsa-miR-490-3p, hsa-miR-153-5p, hsa-miR-891a-3p, hsa-miR-196b-5p, hsa-miR-6849-3p, hsa-miR-15b-5p, hsa-miR-4487, hsa-miR-1343-3p, hsa-miR-374b-5p, hsa-miR-130b-5p, hsa-miR-216a-3p, hsa-miR-590-5p, hsa-miR-675-5p, hsa-miR-4763-3p, hsa-miR-4740-3p, hsa-miR-3927-3p, hsa-miR-106b-5p, hsa-miR-6852-5p, hsa-miR-548aj-3p, hsa-miR-3646, hsa-miR-23b-5p, hsa-miR-1909-3p, hsa-miR-5008-3p, hsa-miR-376c-3p,
hsa-miR-19b-3p, hsa-miR-4722-3p, hsa-miR-4310, hsa-miR-3153, hsa-miR-4430, hsa-miR-603, hsa-miR-3679-3p, hsa-miR-1302, hsa-miR-19a-3p, hsa-miR-202-5p, hsa-miR-450a-1-3p, hsa-miR-372-5p, hsa-miR-6740-5p, hsa-miR-760, hsa-miR-4755-3p, hsa-miR-93-5p, hsa-miR-218-5p, hsa-miR-193a-3p, hsa-miR-4789-3p, hsa-miR-548aq-3p, hsa-miR-3135b, hsa-miR-6721-5p, hsa-miR-3180-3p, hsa-miR-20b-5p, hsa-miR-3156-5p,
hsa-miR-6826-3p, hsa-miR-3180, hsa-miR-3529-5p, hsa-miR-6889-3p, hsa-miR-367-5p, hsa-miR-6499-3p, hsa-miR-15a-5p, hsa-miR-145-5p, hsa-miR-144-3p, hsa-miR-6887-3p, hsa-miR-199a-5p, hsa-miR-378f, hsa-miR-6722-3p, hsa-let-7g-5p, hsa-miR-141-3p, hsa-miR-330-3p, hsa-miR-148a-3p, hsa-let-7e-5p, hsa-miR-4768-3p, hsa-miR-362-3p, hsa-miR-6818-3p, hsa-miR-195-5p, hsa-miR-135b-5p, hsa-miR-378h, hsa-miR-200a-3p,
hsa-miR-424-5p, hsa-miR-4781-5p, hsa-miR-1207-3p, hsa-miR-1976, hsa-miR-21-5p, hsa-miR-616-5p, hsa-let-7i-5p, hsa-miR-202-3p, hsa-miR-329-3p, hsa-miR-6775-5p, hsa-miR-369-5p, hsa-miR-6727-3p, hsa-miR-128-3p, hsa-miR-5011-3p, hsa-miR-107, hsa-miR-6807-5p, hsa-miR-6895-3p, hsa-miR-887-5p, hsa-miR-4638-3p, hsa-miR-29a-3p, hsa-miR-4500, hsa-miR-574-3p, hsa-miR-204-5p, hsa-miR-4458, hsa-miR-122-3p,
hsa-miR-27a-3p, hsa-miR-7111-3p, hsa-miR-4433a-3p, hsa-miR-382-3p, hsa-miR-1180-3p, hsa-miR-6501-5p, hsa-miR-27b-3p, hsa-miR-582-5p, hsa-miR-6873-3p, hsa-miR-939-3p, hsa-miR-3681-3p, hsa-miR-16-5p, hsa-miR-204-3p, hsa-miR-103a-3p, hsa-miR-1228-5p, hsa-miR-130a-3p, hsa-miR-143-5p, hsa-miR-140-5p, hsa-miR-466, hsa-miR-6715a-3p, hsa-miR-3913-5p, hsa-miR-6747-3p, hsa-miR-379-5p, hsa-miR-378d, hsa-miR-6832-3p,
hsa-miR-186-5p, hsa-miR-486-3p, hsa-let-7c-5p, hsa-miR-20a-5p, hsa-miR-146a-5p, hsa-miR-193b-3p, hsa-miR-17-5p, hsa-miR-1267, hsa-miR-6513-5p, hsa-miR-6727-5p, hsa-let-7f-5p, hsa-miR-1283
